Nfkb1
Mus musculus, miEAA, miRTarBase mature

microRNAs (2):
mmu-miR-146b-5p, mmu-miR-124-3p
